Organism: Homo sapiens
Source: Probes & Drugs

Targets (11):
- ALDH1A1 (aldehyde dehydrogenase 1 family member A1): biochemical pActivity 5.55
- AMPC: biochemical pActivity 5.05
- CYP1A2 (cytochrome P450 family 1 subfamily A member 2): biochemical pActivity 5.7
- CYP2C19 (cytochrome P450 family 2 subfamily C member 19): biochemical pActivity 4.95
- CYP2C9 (cytochrome P450 family 2 subfamily C member 9): biochemical pActivity 4.4
- GAA (alpha glucosidase): biochemical pActivity 4.55
- HPGD (15-hydroxyprostaglandin dehydrogenase): biochemical pActivity 4.55
- KDM4E (lysine demethylase 4E): biochemical pActivity 4.45
- LAP (Laryngeal adductor paralysis): biochemical pActivity 4.83
- PSMB8 (proteasome 20S subunit beta 8): covalent; biochemical pActivity 4.49
- RORC (RAR related orphan receptor C): biochemical pActivity 4.7

Compound: PD224524
